microRNA set: placenta blood vessel development (GO:0060674)
Species: Rattus norvegicus
Database: miEAA, GO Annotations indirect mature

microRNAs (1):
- rno-miR-30c-1-3p
